# TG(18:1(11Z)/20:1(11Z)/20:3n6)

Organism: Homo sapiens
Source: Harmonizome dataset HMDB Metabolites of Enzymes
Set type: metabolite
Association: protein-metabolite associations by manual literature curation
Measurement: association by literature curation

Genes (34):
- CETP (cholesteryl ester transfer protein)
- CPT1B (carnitine palmitoyltransferase 1B)
- LPL (lipoprotein lipase)
- CEL (carboxyl ester lipase)
- APOC3 (apolipoprotein C3)
- PNPLA3 (patatin like domain 3, 1-acylglycerol-3-phosphate O-acyltransferase)
- LIPC (lipase C, hepatic type)
- APOB (apolipoprotein B)
- DGAT2 (diacylglycerol O-acyltransferase 2)
- MOGAT2 (monoacylglycerol O-acyltransferase 2)
- PNLIPRP1 (pancreatic lipase related protein 1)
- APOE (apolipoprotein E)
- LIPF (lipase F, gastric type)
- CPT2 (carnitine palmitoyltransferase 2)
- APOA1 (apolipoprotein A1)
- PNLIPRP2 (pancreatic lipase related protein 2 (gene/pseudogene))
- PLB1 (phospholipase B1)
- LIPG (lipase G, endothelial type)
- CD36 (CD36 molecule (CD36 blood group))
- LIPE (lipase E, hormone sensitive type)
- LIPA (lipase A, lysosomal acid type)
- MOGAT3 (monoacylglycerol O-acyltransferase 3)
- CPT1A (carnitine palmitoyltransferase 1A)
- SLC27A1 (solute carrier family 27 member 1)
- P4HB (prolyl 4-hydroxylase subunit beta)
- MOGAT1 (monoacylglycerol O-acyltransferase 1)
- CES1 (carboxylesterase 1)
- MTTP (microsomal triglyceride transfer protein)
- MGLL (monoglyceride lipase)
- APOA4 (apolipoprotein A4)
- PNLIP (pancreatic lipase)
- APOA5 (apolipoprotein A5)
- PNPLA4 (patatin like domain 4, phospholipase and triacylglycerol lipase)
- DGAT1 (diacylglycerol O-acyltransferase 1)

Link: http://www.hmdb.ca/metabolites/HMDB49312
